# Triamterene Action Pathway

Organism: Rattus norvegicus
Source: SMPDB, Enrichment Map gene sets
Note: members projected from human orthologs

Genes (29):
Atp1b1, Slc14a2, Slc7a8, Slc7a9, Slc3a1, Nr3c2, Slc12a1, Slc12a6, Slc6a20a, Scnn1b, Atp1a1, Atp1a4, Slc7a7, Atp1a3, Slc7a5, Fxyd2, Scnn1a, Slc1a1, Slc3a2, Slc38a4, Clcnkb, Slc12a3, Atp1b2, Scnn1g, Slc22a2,
Slc22a6, Atp1b3, Atp1a2, Slc7a6

Identifier: SMP0000132
